Micrurus dumerilii: curated Gene Ontology annotations
Source: UniProt-GOA
Evidence codes: IDA direct assay

A2-type glycerophospholipase activity (molecular function, GO:0004623)
- C0HKB8 (Acidic phospholipase A2): enables, IDA PMID:28315380

phosphatidylcholine catabolic process (biological process, GO:0034638)
- C0HKB8: involved in, IDA PMID:28315380

extracellular region (cellular component, GO:0005576)
- C0HLK5 (Clarkitoxin-I-Mdum): located in, IDA PMID:31557485
- C0HKB8: located in, IDA PMID:28315380
